# abnormal muscle fiber morphology

Organism: Mus musculus (genes given as human orthologs)
Source: Harmonizome dataset MPO Gene-Phenotype Associations
Set type: phenotype
Association: gene-phenotype associations from phenotyping studies of knockout mice
Measurement: association by various assays depending on phenotype

any structural anomaly of the muscle fibers, the cylindrical multinucleated muscle cells that contract when stimulated (Mammalian Phenotype Ontology, MP_0004087)

Genes (265):
ABCA5, ABL1, ACADM, ACADVL, ACKR3, ACTA1, ACTC1, ADAM17, ADIPOQ, AFG3L2, AGTPBP1, AGTR2, AKAP12, AKAP13, AKT1, ALS2, APP, AR, ASL, ATE1, BAG3, BARX2, BCAR1, BCL6, BIN1,
BUB1B, CACNA1C, CACNA1H, CACNA1S, CACNB1, CALR, CAMK2D, CAPN3, CASQ1, CASQ2, CAV1, CAV2, CAV3, CD47, CDH2, CDKN1B, CEBPB, CFL2, CHAT, CHD2, CHKB, CHRNE, CHRNG, CISD2, CLU,
COL12A1, COL13A1, COL15A1, COL6A1, COL6A3, COMP, CPAP, CRYAB, CSRP2, CSRP3, CTH, CTNNA3, CXADR, CYBB, CYP11B1, DAAM1, DAG1, DES, DMD, DMPK, DNM1L, DNM2, DOCK1, DST, DTNA,
DUSP1, DYSF, EMD, EP300, EPG5, EPO, ESR2, FBN1, FBN2, FGFR1, FKRP, FLNC, FOXM1, FOXN1, FST, FXR1, FZD4, GAA, GARS1, GATA5, H6PD, HADHB, HBEGF, HDAC2, HEXIM1,
HEY2, HIF3A, HOPX, HSD17B7, HSPD1, HSPG2, IDUA, IER3, IGHMBP2, IL6, ILF3, ITGA7, ITGB1, ITPA, JARID2, JPH1, JPH2, JUP, KALRN, KLF15, KRAS, LAMA2, LAMA4, LAMC1, LARGE1,
LDB3, LEP, LEPR, LMNA, LMO7, LTBP4, LTN1, MAML1, MAP1S, MAPK14, MARVELD2, MBNL1, MBNL2, MBNL3, MED30, MEG3, MEOX2, MFSD8, MIR208A, MMP14, MNX1, MPO, MPZL3, MRTFA, MSTN,
MT-CO1, MTM1, MTMR14, MYBPC3, MYF5, MYH10, MYH11, MYH4, MYH6, MYL2, MYL7, MYLK3, MYO18B, MYOF, MYOZ1, MYOZ2, NCOA3, NEB, NEK6, NFATC3, NGF, NOG, NPPB, NR1D1, NRG1,
OBSCN, PARL, PAX7, PDLIM5, PEPD, PFKM, PHIP, PIK3CG, PIK3R1, PLA2G4A, PLEC, PNPLA2, POLG, POMGNT1, PPARA, PPARG, PPARGC1A, PPP3CA, PPP3CB, PRKAB2, PSAP, PTCD2, PTEN, PTPN11, RAF1,
RAPGEF4, RBM20, RER1, RPS6KA2, RPS6KB1, RYR1, RYR2, SAMD4A, SCN4A, SCN5A, SCN8A, SCYL1, SELENON, SGCA, SGCB, SGCG, SGPL1, SIRT7, SIX1, SKI, SLC18A3, SLC6A6, SLC8A1, SLC8A3, SMN1,
SOD2, SOS1, SPTBN1, SRL, SRPK3, SYNE1, SYPL2, TAB1, TCAP, TERC, TGFBR3, THBS1, TK2, TLN2, TMOD1, TNNI3, TNNT2, TRDN, TREX1, TRIM32, TRIM54, TRIM55, TRIM63, TRIM72, TRIO,
TRPM2, TTN, TTPA, UBE4B, UCHL3, VAV2, VAV3, VCL, VCP, VEGFA, VPS54, WASF1, XIRP1, XIRP2, XK

Link: http://www.informatics.jax.org/searches/Phat.cgi?id=MP:0004087
